Relations of Homo sapiens BIRC2 in curated interaction databases, through Pathway Commons

BIRC2 interacts with ABHD17A (IntAct/BioGRID) [PMID 21516116]; ADAMTS4 (IntAct/BioGRID) [PMID 28514442, 33961781]; ADRM1 (BioGRID) [PMID 18939944]; AIMP2 (BioGRID) [PMID 19584093]; AKR7A2 (IntAct/BioGRID) [PMID 30561431]; APOO (BioGRID) [PMID 32877691]; ARNT2 (BioGRID) [PMID 33961781]; ATF1 (BIND) [PMID 15806162]; ATF2 (BIND) [PMID 15546613]; ATXN3 (BioGRID) [PMID 30455355]; BCL10 (BioGRID) [PMID 10753917, 16775419, 33961781]; BCL3 (BIND) [PMID 15829968]; BECN1 (BioGRID) [PMID 32968279]; BIRC3 (BioGRID/HPRD) [PMID 17069460, 18570872, 18635759, 18997794, 19898473]; BIRC5 (BioGRID) [PMID 15218035, 15665297, 25635055]; BIRC7 (IntAct/BioGRID) [PMID 21113135, 22711539, 25416956, 26186194, 28514442, 31515488 and 1 more]; BLK (IntAct/BioGRID) [PMID 32296183]; BMX (IntAct/BioGRID) [PMID 32296183]; BOLA1 (IntAct/BioGRID) [PMID 25416956, 31515488, 32296183]; BOLA2 (BioGRID) [PMID 32296183]; BOLA2B (BioGRID) [PMID 32296183]; BRD1 (BioGRID) [PMID 31753913]; C16orf92 (BioGRID) [PMID 33961781]; C19orf44 (IntAct/BioGRID) [PMID 28514442, 33961781]; C1R (IntAct/BioGRID) [PMID 28514442, 33961781].
BIRC2 interacts with CASP10 (BioGRID) [PMID 15069192]; CASP2 (BioGRID) [PMID 16701639, 29875129]; CASP3 (IntAct/BioGRID/HPRD) [PMID 9384571, 11084335, 11106668, 17069460, 19258326]; CASP7 (BIND/IntAct/BioGRID/HPRD) [PMID 9384571, 11084335, 15580265, 16339151, 19258326, 33961781]; CASP8 (IntAct/BioGRID/HPRD) [PMID 12887920, 15069192, 22274400, 27810922]; CASP9 (IntAct/BioGRID/HPRD) [PMID 9545235, 11084335, 15069192, 16339151, 16701639, 19153467 and 5 more]; CBLC (IntAct/BioGRID) [PMID 22493164]; CCNYL1 (IntAct/BioGRID) [PMID 28514442, 33961781]; CD27 (IntAct/BioGRID) [PMID 26186194, 28514442, 33961781]; CD40 (BioGRID/HPRD) [PMID 11562359, 18635759, 20614026, 21041727]; CD40LG (BioGRID) [PMID 23918987]; CD82 (IntAct/BioGRID) [PMID 30561431]; CDC42 (BioGRID) [PMID 24276241, 28661476]; CERS2 (BioGRID) [PMID 33961781]; CHUK (BIND) [PMID 15494311, 15808510]; CLEC11A (IntAct/BioGRID) [PMID 26186194, 28514442, 33961781]; CREB1 (BIND) [PMID 15806162]; CREBBP (BIND) [PMID 15808510]; CRNDE (BioGRID) [PMID 27637083]; CSE1L (BioGRID) [PMID 26668314]; CSTF2T (IntAct/BioGRID) [PMID 28514442, 33961781]; CTBP2 (BioGRID) [PMID 32553630]; CTNNB1 (BIND) [PMID 15592430, 15829968]; CTSB (BIND) [PMID 15580265]; CUL3 (BioGRID) [PMID 35563538].
BIRC2 interacts with CXCL1 (BioGRID) [PMID 33961781]; CXCL3 (BioGRID) [PMID 33961781]; CYLD (BioGRID) [PMID 27591049]; DCAF12 (IntAct/BioGRID) [PMID 28514442, 33961781]; DCAF7 (IntAct/BioGRID) [PMID 23524849]; DHX9 (BioGRID) [PMID 19893574]; DIABLO (IntAct/BioGRID/HPRD) [PMID 10929712, 12218061, 12525502, 12571250, 12865429, 14960576 and 13 more]; DIPK2A (IntAct/BioGRID) [PMID 30561431]; DMBT1 (BioGRID) [PMID 27637083]; DNAJB2 (IntAct/BioGRID) [PMID 26186194, 28514442, 33961781]; DNASE2B (BioGRID) [PMID 26186194]; DZIP3 (IntAct/BioGRID) [PMID 22493164]; E2F1 (BIND/BioGRID) [PMID 11799067, 15574337, 21653699, 28542143, 30359437]; E2F2 (BIND) [PMID 15574337]; E2F3 (BIND) [PMID 15574337]; E2F4 (BIND) [PMID 11799067, 15525513, 15782160]; EAF2 (IntAct/BioGRID) [PMID 25416956]; EFNA5 (IntAct/BioGRID) [PMID 30561431]; EGFR (BioGRID) [PMID 23972990]; EGLN3 (BioGRID) [PMID 26612615]; EIF4A1 (BioGRID) [PMID 35271311]; EIF4E (BioGRID) [PMID 28852129]; ELK1 (BIND) [PMID 15806162]; ENDOG (BioGRID) [PMID 25139236]; EP300 (BIND) [PMID 15494311].
BIRC2 interacts with EPB41L4B (BioGRID) [PMID 33961781]; ERBB2 (BIND) [PMID 15380516]; ERCC3 (BIND) [PMID 15893730]; ESR1 (BIND) [PMID 15808510]; ESX1 (BIND) [PMID 15897875]; EXOSC5 (IntAct/BioGRID) [PMID 25416956, 32296183]; FADD (HPRD) [PMID 12887920]; FBXO7 (BioGRID/HPRD) [PMID 16510124, 22212761, 27503909]; FSD1 (BioGRID) [PMID 26186194, 33961781]; FTCD (IntAct) [PMID 35914814]; GAP43 (IntAct/BioGRID) [PMID 28514442, 33961781]; GAS1 (HPRD) [PMID 11906213]; GCC1 (IntAct/BioGRID) [PMID 25416956, 32296183]; GFAP (IntAct/BioGRID) [PMID 25416956]; GLMN (BioGRID) [PMID 29191979]; GNAZ (IntAct/BioGRID) [PMID 28514442, 33961781]; GPR107 (IntAct/BioGRID) [PMID 28514442, 33961781]; GPSM3 (BioGRID) [PMID 33961781]; GSK3B (BioGRID) [PMID 19698783]; GSPT1 (BioGRID/HPRD) [PMID 12865429]; GTF2B (BIND) [PMID 15897875]; H3-4 (BIND) [PMID 15494311]; HAPLN3 (IntAct/BioGRID) [PMID 30561431]; HBE1 (IntAct/BioGRID) [PMID 30561431]; HDAC3 (BIND) [PMID 15494311, 15829968].
BIRC2 interacts with HNRNPH1 (BioGRID) [PMID 35271311]; HSP90B1 (BioGRID) [PMID 18239673, 25361076]; HTRA2 (IntAct/BioGRID/HPRD) [PMID 11583623, 11604410, 12865429, 28514442, 31617661, 33961781]; IFI35 (BIND) [PMID 15380516]; IGF2BP1 (BioGRID) [PMID 19893574, 24704827]; IKBKB (BIND) [PMID 15494311]; IKBKE (BioGRID) [PMID 23453969]; IKBKG (IntAct/BioGRID/HPRD) [PMID 12867425, 18635759, 19898473, 20932475, 22990857, 23524849 and 2 more]; ILF2 (BioGRID) [PMID 19893574]; ILF3 (BioGRID) [PMID 19893574]; JPH3 (IntAct) [PMID 32814053]; JUN (BIND) [PMID 15546613, 15806162]; JUP (IntAct/BioGRID/HPRD) [PMID 16189514]; KAT5 (BIND) [PMID 15829968]; KDM1A (IntAct/BioGRID) [PMID 32296183]; KLF2 (BIND) [PMID 15735666]; KRTAP13-2 (BioGRID) [PMID 33961781]; LATS1 (BioGRID) [PMID 35941108]; LGR4 (IntAct/BioGRID) [PMID 30561431]; LILRA2 (HPRD) [PMID 12887920]; LNX1 (IntAct/BioGRID) [PMID 32296183]; LPIN3 (IntAct/BioGRID) [PMID 28514442, 33961781]; LRIT3 (BioGRID) [PMID 33961781]; LRRN2 (IntAct/BioGRID) [PMID 28514442, 33961781]; LTA (IntAct) [PMID 23815148].
BIRC2 interacts with LTBR (BIND/IntAct/BioGRID/HPRD) [PMID 12571250, 26186194, 28514442, 33961781]; LYG2 (IntAct/BioGRID) [PMID 28514442, 33961781]; MAD1L1 (BioGRID) [PMID 30181285]; MAGEA11 (IntAct/BioGRID/HPRD) [PMID 16189514]; MAP2K4 (HPRD) [PMID 18635759, 19898473]; MAP3K1 (BIND/HPRD) [PMID 15829968, 18635759]; MAP3K14 (IntAct/BioGRID/HPRD) [PMID 18022362, 18997792, 18997794, 20184394, 25246529]; MAP3K2 (BioGRID) [PMID 24975362]; MAP3K3 (BioGRID) [PMID 24975362]; MAP3K7 (HPRD) [PMID 18570872, 18635759, 19898473]; MAVS (BioGRID) [PMID 20097753]; MBD1 (BIND) [PMID 14633992]; MBD2 (BIND) [PMID 14633992]; MBD3 (BIND) [PMID 14633992]; MECP2 (BIND) [PMID 14633992]; MED1 (BIND) [PMID 15989967]; MRE11 (BioGRID) [PMID 28363998]; MXD1 (BioGRID) [PMID 18082613]; MYC (BIND) [PMID 15856024]; MYCBPAP (IntAct/BioGRID) [PMID 30561431]; MYCN (BIND) [PMID 15660126]; MYD88 (HPRD) [PMID 19898473]; NCOA3 (BIND) [PMID 15808510]; NCOR1 (BIND) [PMID 15829968]; NCOR2 (BIND) [PMID 15494311].
BIRC2 interacts with NFIC (BioGRID) [PMID 33961781]; NFKB1 (BIND) [PMID 15494311, 15829968]; NFKB2 (IntAct/BioGRID) [PMID 23524849]; NFKBIA (BioGRID) [PMID 26186194, 33961781]; NMB (IntAct/BioGRID) [PMID 25416956, 25910212, 32296183]; NOD2 (BioGRID) [PMID 22607974]; NTAQ1 (IntAct/BioGRID) [PMID 25416956, 28514442, 31515488, 33961781]; NXF1 (IntAct/BioGRID) [PMID 32296183]; OPTN (IntAct/BioGRID) [PMID 30561431]; ORC2 (BIND) [PMID 15910003]; OSTM1 (BioGRID) [PMID 33961781]; OTUB1 (IntAct/BioGRID) [PMID 23524849]; PACS2 (BioGRID) [PMID 24633224]; PCSK9 (BioGRID) [PMID 23085658]; PDIA5 (BioGRID) [PMID 33961781]; PFN2 (BioGRID) [PMID 30352681]; PGAM5 (BioGRID) [PMID 23201124]; PHB1 (BioGRID) [PMID 27025967]; PIAS2 (BIND) [PMID 15580267]; PLEKHB2 (IntAct/BioGRID) [PMID 30561431]; PLOD1 (IntAct/BioGRID) [PMID 30561431]; PML (BioGRID) [PMID 33961781]; POLR2A (BIND) [PMID 15565158, 15808510, 15829968, 15899964]; PPM1K (IntAct/BioGRID) [PMID 21516116, 25416956, 32296183]; PRDX3 (IntAct/BioGRID) [PMID 26186194, 28514442, 33961781].
BIRC2 interacts with PRKN (BioGRID) [PMID 35509820]; PRTN3 (BioGRID) [PMID 33961781]; PTPRN2 (BioGRID) [PMID 33961781]; RABGEF1 (IntAct/BioGRID) [PMID 28514442, 33961781]; RAC1 (IntAct/BioGRID) [PMID 22117219, 24276241, 25301945]; RAF1 (BioGRID) [PMID 19011619]; RB1 (BIND) [PMID 15716956]; RBL2 (BIND) [PMID 15525513]; RBM14 (BioGRID) [PMID 35271311]; RELA (BIND) [PMID 15494311, 15652748, 15660126]; RFC5 (IntAct/BioGRID) [PMID 32296183]; RHOA (BioGRID) [PMID 24276241]; RIPK1 (IntAct/BioGRID/HPRD) [PMID 12887920, 18570872, 19854138, 21113135, 21931591, 23972990 and 8 more]; RIPK2 (IntAct/BioGRID/HPRD) [PMID 9642260, 9705938, 19464198, 21931591, 30026309]; RIPK3 (IntAct/BioGRID) [PMID 21931591]; RIPK4 (IntAct/BioGRID) [PMID 21931591]; RNF115 (IntAct/BioGRID) [PMID 30561431]; RNF181 (IntAct/BioGRID) [PMID 22493164]; RNF31 (IntAct/BioGRID) [PMID 23524849, 24726327, 27545878, 30561431]; RPS27A (DIP/HPRD) [PMID 16510124, 25383668]; RUNX1T1 (IntAct/BioGRID) [PMID 32296183]; RUVBL1 (BIND) [PMID 15829968]; RUVBL2 (BIND) [PMID 15829968]; SERPINB13 (BIND) [PMID 15829968]; SH3KBP1 (BioGRID) [PMID 15707590].
BIRC2 interacts with SHARPIN (IntAct) [PMID 27070702]; SLC2A12 (BioGRID) [PMID 33961781]; SP1 (BIND) [PMID 11988536]; SP100 (BioGRID) [PMID 31753913]; SPINK7 (IntAct/BioGRID) [PMID 28514442, 33961781]; SQSTM1 (BioGRID) [PMID 26416459]; SRF (BIND) [PMID 15806162]; STUB1 (BioGRID) [PMID 28852129]; SYCN (BioGRID) [PMID 33961781]; TAB2 (BIND) [PMID 15829968]; TAF1 (BIND) [PMID 15899964, 15988478]; TAFA3 (IntAct/BioGRID) [PMID 28514442, 33961781]; TANK (IntAct/BioGRID) [PMID 21903422, 23524849, 30561431, 33961781]; TAS2R7 (IntAct/BioGRID) [PMID 26186194, 28514442, 33961781]; TAX1BP1 (IntAct/BioGRID) [PMID 30561431]; TBK1 (BioGRID) [PMID 36736316]; TCAF1 (IntAct/BioGRID) [PMID 32296183]; TICAM1 (HPRD) [PMID 19898473]; TIFA (BioGRID) [PMID 35089437, 36098982]; TLR3 (BioGRID) [PMID 27810922]; TLR4 (HPRD) [PMID 19898473]; TMEM9B (IntAct/BioGRID) [PMID 28514442, 33961781]; TNF (IntAct/BioGRID) [PMID 12887920, 20005846, 21822306, 23815148, 25911380, 27307491 and 3 more]; TNFAIP3 (IntAct/BioGRID) [PMID 24008839, 30561431, 32015333, 33961781]; TNFRSF12A (IntAct/BioGRID) [PMID 18606850, 20356846, 21525013].
BIRC2 interacts with TNFRSF1A (IntAct/BioGRID/HPRD) [PMID 8943045, 12887920, 18022363, 19815541, 20547836, 25681446 and 4 more]; TNFRSF1B (BioGRID) [PMID 33961781]; TNFSF12 (IntAct/BioGRID) [PMID 23524849]; TNFSF14 (BioGRID/HPRD) [PMID 12571250]; TNIP1 (IntAct/BioGRID) [PMID 30561431]; TNIP2 (IntAct/BioGRID) [PMID 27609421, 30561431]; TOLLIP (IntAct/BioGRID) [PMID 21903422]; TOMM20 (BioGRID) [PMID 27693792]; TRADD (IntAct/BioGRID/HPRD) [PMID 8943045, 12887920, 30561431, 32968279]; TRAF1 (BIND/IntAct/BioGRID/HPRD) [PMID 8548810, 8943045, 9384571, 11907583, 16891304, 20447407 and 7 more]; TRAF2 (BIND/IntAct/BioGRID/HPRD) [PMID 8548810, 8643514, 8943045, 9384571, 10753917, 11181075 and 35 more]; TRAF3 (IntAct/BioGRID/HPRD) [PMID 12571250, 18997794, 20097753, 23524849, 30561431, 33608556]; TRAF6 (BioGRID/HPRD) [PMID 19898473, 20097753, 20932475, 36098982]; TRIM25 (BioGRID) [PMID 29117863]; TRIM32 (BioGRID) [PMID 21628460]; TRIM34 (IntAct/BioGRID) [PMID 22493164]; TRIM56 (BioGRID) [PMID 36471347]; TSG101 (BioGRID) [PMID 21113135]; TSGA10 (IntAct/BioGRID) [PMID 21516116, 25416956]; TUFT1 (IntAct/BioGRID) [PMID 21516116]; TULP3 (BioGRID) [PMID 33961781]; UBA1 (IntAct/BioGRID) [PMID 23524849]; UBA52 (DIP/HPRD) [PMID 16510124, 25383668]; UBB (DIP/HPRD) [PMID 16510124, 25383668]; UBC (IntAct/DIP/BioGRID/HPRD) [PMID 16510124, 18931663, 19373254, 21113135, 25383668, 25494483 and 1 more].
BIRC2 interacts with UBE2B (BioGRID) [PMID 21113135]; UBE2D1 (BIND/IntAct/BioGRID) [PMID 12525502, 15494311, 19854138, 21048196, 21113135, 21931591 and 7 more]; UBE2D2 (BioGRID) [PMID 11907583, 19258326, 21113135, 21393245, 30181285, 30523153 and 1 more]; UBE2D3 (IntAct/DIP/BioGRID) [PMID 12525502, 21113135, 25383668]; UBE2J1 (BIND/IntAct/BioGRID/HPRD) [PMID 15861135, 19690564, 28321712]; UBE2L3 (BioGRID) [PMID 12525502]; UBE2L6 (BioGRID) [PMID 12525502]; UBE2N (BioGRID/HPRD) [PMID 18635759, 19898473, 28244869, 29642013]; UBE2Q2 (BioGRID) [PMID 21113135]; UBE2S (BioGRID) [PMID 21048196, 21113135]; UBE2V1 (BioGRID) [PMID 18570872]; UBE2V2 (IntAct/BioGRID) [PMID 30561431]; UBE2W (IntAct/BioGRID) [PMID 19690564]; UBQLN2 (BioGRID) [PMID 33277362]; UBR4 (IntAct/BioGRID) [PMID 23524849]; UBR5 (IntAct/BioGRID) [PMID 23524849]; UBXN1 (IntAct/BioGRID) [PMID 18775313, 25681446]; UBXN7 (IntAct/BioGRID) [PMID 18775313]; UEVLD (IntAct/BioGRID) [PMID 30561431]; ULK1 (BioGRID) [PMID 27693792]; ULK3 (IntAct/BioGRID) [PMID 30561431]; UMAD1 (IntAct/BioGRID) [PMID 30561431]; USP15 (IntAct/BioGRID) [PMID 23524849]; USP19 (BioGRID) [PMID 21849505]; USP7 (IntAct/BioGRID) [PMID 23524849].
BIRC2 interacts with USP9X (IntAct/BioGRID) [PMID 23524849]; VPS4B (IntAct/BioGRID) [PMID 26186194, 28514442, 33961781]; WDR1 (IntAct/BioGRID) [PMID 23524849]; WDR82 (IntAct/BioGRID) [PMID 23524849]; XAF1 (BioGRID) [PMID 17613533]; XIAP (IntAct/BioGRID) [PMID 16263936, 17069460, 22711539, 28514442, 33961781]; XRCC5 (BIND) [PMID 15910003]; YOD1 (IntAct/BioGRID) [PMID 30561431]; YWHAE (BIND) [PMID 15494311]; ZBP1 (BioGRID) [PMID 36268590]; ZBTB17 (BIND) [PMID 15856024]; ZBTB33 (BIND) [PMID 15543138]; ZFAND6 (IntAct/BioGRID) [PMID 28514442, 33961781]; ZRANB1 (BioGRID) [PMID 33853758].
BIRC2 is in a complex with TNFRSF1A (CORUM) [PMID 8943045]; TRADD (CORUM) [PMID 8943045]; TRAF2 (CORUM) [PMID 8943045, 15861135].